procollagen glucosyltransferase activity (GO:0033823)
Mus musculus, miEAA, GO Annotations indirect mature

microRNAs (2):
- mmu-miR-181a-5p
- mmu-miR-124-3p
